Disease: autosomal dominant intellectual developmental disorder 61
Species: Homo sapiens
Database: Rat Genome Database disease ontology annotations
Description: An autosomal dominant intellectual developmental disorder characterized by global developmental delay apparent in infancy with mildly impaired intellectual development, expressive speech delay, and behavioral abnormalities, including autism spectrum disorder and attention deficit-hyperactivity disorder (ADHD) that has material basis in heterozygous mutation in the MED13 gene on chromosome 17q23.
Identifier: DOID:0061034
Synonyms: autosomal dominant mental retardation 61; intellectual developmental disorder 61; MRD61
Parent terms: is a autosomal dominant intellectual developmental disorder
Evidence codes: IAGP association of genotype and phenotype

Genes annotated directly (4):
- DZIP1 (DAZ interacting zinc finger protein 1): IAGP from ClinVar PMID:25741868
- MED13 (mediator complex subunit 13): IAGP from ClinVar; IAGP from OMIM; IAGP from ClinVar PMID:25741868; 4 more
- SLC2A9-AS3 (SLC2A9 antisense RNA 3): IAGP from ClinVar
- WDR1 (WD repeat domain 1): IAGP from ClinVar
